Disease: adrenocortical carcinoma
Species: Rattus norvegicus
Database: Rat Genome Database disease ontology annotations
Description: An adrenal cortex cancer that forms in the outer layer of tissue of the adrenal gland and that has material basis in abnormally proliferating cells derives from epithelial cells.
Identifier: DOID:3948
Synonyms: adrenal cortex carcinoma; adrenal cortical carcinoma; adrenal cortical carcinomas; adrenocortical carcinomas; carcinoma of the adrenal cortex
Parent terms: is a adenocarcinoma; is a adrenal cortex cancer
Child terms with annotated genes: Pediatric Adrenocortical Carcinoma (1); Hereditary Adrenocortical Carcinoma (505)
Further genes annotated only to more specific terms: 499
Evidence codes: ISO sequence orthology

Genes annotated directly (27):
- Abcb1a (ATP binding cassette subfamily B member 1A): ISO from CTD PMID:12015757
- Atrx (ATRX, chromatin remodeler): ISO from ClinVar; ISO from ClinVar PMID:15591283
- Bap1 (BRCA1 associated deubiquitinase 1): ISO from CTD PMID:25231345
- Birc2 (baculoviral IAP repeat-containing 2): exacerbates, ISO PMID:31964418
- Birc3 (baculoviral IAP repeat-containing 3): ameliorates, ISO PMID:31964418
- Birc5 (baculoviral IAP repeat-containing 5): exacerbates, ISO PMID:31964418
- Birc6 (baculoviral IAP repeat-containing 6): exacerbates, ISO PMID:31964418
- Birc7 (baculoviral IAP repeat-containing 7): ameliorates, ISO PMID:31964418
- Braf (B-Raf proto-oncogene, serine/threonine kinase): ISO from CTD PMID:23585556
- Bsg (basigin): ISO from CTD PMID:36574092
- Cdkn2a (cyclin-dependent kinase inhibitor 2A): ISO from ClinVar PMID:22733721; ISO from CTD PMID:24747642
- Ctnnb1 (catenin beta 1): ISO from ClinVar PMID:16140927; ISO from CTD PMID:24747642
- Daxx (death-domain associated protein): ISO from CTD PMID:24747642
- Egfr (epidermal growth factor receptor): ISO from CTD PMID:23585556
- Igf1r (insulin-like growth factor 1 receptor): ISO from CTD PMID:22407999
- Igf2 (insulin-like growth factor 2): ISO from CTD PMID:21521927
- Kmt2a (lysine methyltransferase 2A): ISO from ClinVar PMID:22795537
- Med12 (mediator complex subunit 12): ISO from CTD PMID:24747642
- Men1 (menin 1): ISO from CTD PMID:24747642
- Rb1 (RB transcriptional corepressor 1): ISO from CTD PMID:24747642
- Rrm1 (ribonucleotide reductase catalytic subunit M1): ISO from CTD PMID:22547773
- Sparc (secreted protein acidic and cysteine rich): ISO from CTD PMID:22156929
- Tert (telomerase reverse transcriptase): ISO from CTD PMID:24747642
- Top2a (DNA topoisomerase II alpha): ISO from CTD PMID:23533247
- Tp53 (tumor protein p53): ISO from ClinVar PMID:10064694; ISO from CTD PMID:23585556
- Xiap (X-linked inhibitor of apoptosis): ameliorates, ISO PMID:31964418
- Znrf3 (zinc and ring finger 3): ISO from CTD PMID:24747642; ISO from ClinVar PMID:26106367

Genes annotated directly: ISO from ClinVar (5):
- Rad52 (RAD52 DNA repair protein)
- Atm (ATM serine/threonine kinase)
- Smarca4 (SWI/SNF related BAF chromatin remodeling complex subunit ATPase 4)
- Pik3ca (phosphatidylinositol-4,5-bisphosphate 3-kinase, catalytic subunit alpha)
- Msh6 (mutS homolog 6)
